dTDP-glucose 4,6-dehydratase activity (GO:0008460)
Homo sapiens, miEAA, GO Annotations indirect mature

microRNAs (1):
- hsa-miR-124-3p
